Medial preoptic nucleus, lateral part
Mus musculus (genes given as human orthologs), Harmonizome dataset Allen Brain Atlas Adult Mouse Brain Tissue Gene Expression Profiles

Set type: tissue
Association: gene-tissue associations by differential expression of gene across tissues
Measurement: gene expression by in situ hybridization

High expression (999):
ULK3, ING5, APBA3, VGF, KLHL36, MAP3K11, RP1L1, RNF186, NTS, TEX22, ABCD3, RPL3L, TMEM190, C14orf180, REG1B, MYO15A, HESX1, TTLL4, CCNJ, BSDC1, ACTRT2, PBX1, ATXN7L3B, CHD1L, RABIF,
VIPR2, EID2B, KPRP, TFDP1, TSLIG3B, RNASE13, SLC67A1, CIRBP, BAG2, SCML4, NR2F2, NIPAL4, HOXA7, PLCB2, PGR, UBE3A, MS4A5, MAMSTR, PRPF3, TCEA2, GNB3, BLK, USP27X, NXPH3, SPMAP2,
CDK2, WBP1, INKA1, EEF1A1, ZFP57, NFKBID, SENP7, SBSN, FAM13C, ADGRG1, SIGIRR, RFXANK, DDX19B, ONECUT1, ABCB10, BYSL, RBBP6, FTSJ3, DNTT, GPR50, ACVRL1, CAV3, TGM4, CNN2, DLGAP5,
HDGFL3, PSME3, TAAR5, REG4, MECP2, PLAAT1, FAM50A, EXOC3L2, FSCN2, CASP3, N4BP3, PRG3, NAA30, ABCB7, PIK3C2G, IPO9, TAF6, SDF4, KCNK16, GLG1, CPSF4L, FXYD4, CDC7, HS6ST2, ARL5B,
CANX, CATSPERB, ZBTB5, SSC5D, USP30, BICC1, FCRLA, PRPSAP1, HSD3B1, TTC24, OBSCN, CPB2, HAND1, EPCAM, TRIM38, METTL22, SCAP, PRPSAP2, GALNS, CTXN2, ANKRD34A, PLK4, CCDC39, CRTC3, ARVCF,
BORCS5, CASTOR1, TEAD2, RWDD2A, HOXA4, TCTN2, WWOX, INHBE, METTL1, GRTP1, POLQ, TFCP2, TUT1, TRH, MNT, ARL4A, PRPF38A, N4BP2L1, ARMC10, PPWD1, FGF23, BIRC2, FERMT1, HPD, VAX1,
ERG, SPINK5, SULT1B1, SMAD9, ZNF362, NCR1, GCC1, MTNAP1, NUFIP2, CYBB, DERL3, WNT8A, GDAP2, CYB561D1, FOXJ2, UBA1, KLF4, RIPPLY3, ADAM30, NXF1, CADM1, KIDINS220, BNIPL, CDK5R2, GDPD2,
GEMIN5, ALOXE3, MRGPRE, RORB, EPB41L4B, FFAR3, CASD1, CTSK, CHAC1, CEBPE, METTL2A, SLC14A2, ALOX15, IL27RA, FCER1G, C1QTNF6, RER1, GC, HPS1, P3H3, SZRD1, PDZK1, VCPKMT, UPK3BL1, ZNF518A,
MKNK1, TRIL, GPR87, ASB2, SDK1, NUDT16, SYNJ2BP, ANKRD2, NOTCH4, LCN2, FKBP6, RFLNB, PPP1R14C, SOD3, CCDC18, BUB3, LAMA4, ASIC3, C19orf44, LYPLAL1, GUCD1, JMJD8, RAB4B, OR4C45, MAGED1,
TBC1D10C, CHST3, TSR2, TRABD, BLCAP, PACC1, PRMT1, DOP1A, LGALS12, HOXA10, AP4E1, GABRR2, ARHGAP27, KIAA1328, DERL2, RRM1, SYT10, ESR1, PLIN5, NPHS2, TRAT1, REG1A, TAF12, SOS2, DCP1B,
SYNGR2, ALPK3, RNF213, ZNF846, AWAT1, SRSF2, SMTNL2, TAF9B, CDK5RAP1, SGCG, ZNF383, SLC9B1, RFTN1, CNPY3, SGO2, IGFBPL1, GPC3, RNASE2, ZNF551, CCDC15, KTI12, GJD4, PEG10, FBXW10, ZMYND10,
COL9A2, AKR1B10, FNDC7, RTL8B, ASB15, IFT81, CTH, OC90, MPLKIP, OR1L6, RTL3, PFDN4, ATOH1, RABL2A, FAM227A, SLC37A1, CREB1, SGCZ, OIT3, NMUR2, CAMKMT, CRELD2, SLC13A5, LRRC10, RCC1,
RPS6KA4, SH3BP5L, DNMT3B, CPSF7, MAPKAPK5, CCDC8, PDX1, KRT14, SLC38A10, PIK3IP1, BANK1, KRT84, CCT6B, CACUL1, SLC25A34, EFNA5, POLR1D, AVP, NEMP2, KIAA0319, COL4A3, TUB, GNB2, ANGPTL1, REV3L,
PCDH8, RNF183, CLEC6A, HORMAD2, METTL5, CLK2, LTF, GABRQ, AGA, ZPLD1, CYP26A1, NYNRIN, LANCL1, FSTL5, LARS2, LECT2, EPM2AIP1, PLA2G4B, PHF13, CRIM1, NKAPD1, CSPP1, TAC3, RSPH3, MBD3L1,
P2RY6, PPRC1, SURF4, ASB7, DICER1, CLCA2, AWAT2, IL10RB, MAST2, SFPQ, FUCA2, BEST1, SUMO3, CCDC83, CHTF18, CNFN, CIMAP1C, CTDSP1, AHCY, RPP40, FOXD4, SLC6A18, VSIG10L, ZDHHC21, ANAPC4,
QPCTL, IGBP1, DYNC2H1, SEZ6L, MMP12, CALCR, SCG2, RPS21, TMEM67, RD3, FLNA, DPPA4, RHBDF1, GNL3L, NUDCD2, DCXR, TRPC5, ETFA, HERC1, ALX3, SLC35A1, NPR2, SEMA3C, IQCF5, METTL18,
ACOT8, ABHD5, TP53BP1, CDHR2, ING4, VAV1, ZBTB12, CHRNB1, DLG5, DONSON, SETDB1, ERI1, KDM5A, ZMYM3, USP11, ZNF23, GFRA3, TMEM161B, ADGRG6, PPP2R5D, TCP11X2, COMMD4, DNAH1, LMAN1L, FNDC9,
BFSP2, MINAR2, FMNL3, KLHL21, YBX2, ADHFE1, RNASE1, C18ORF21, HSD3B7, CYP1A1, SLC28A3, MIS18BP1, QNG1, IDH2, NLRP5, TMEM89, KIF11, PCDH11X, PUS10, SLC15A3, MXD3, GNG2, PLA2R1, TAB1, COX19,
ADIPOQ, RPL8, ARL10, TRA2B, CPLANE1, ALPI, GDF15, ZNF280D, G6PC1, TAS2R46, DBX2, ILDR1, AR, RPS19, SLC26A1, TOP1MT, IKZF3, OXT, EEIG1, KCNE4, CAMP, IP6K2, RSPO1, FBXL4, SSBP4,
TNFAIP2, GAS2L1, SCRG1, S100PBP, CBLC, RAD51B, PLA2G10, PRDM10, CCN4, SERPINE1, SCAMP4, DDX55, PRSS57, PCDH17, ODAD4, GSPT2, PLA2G6, RANGAP1, ZDBF2, HCN3, TARBP2, PAK2, CDK5RAP3, MAJIN, INSL5,
GPR19, EIF6, ZNF593, BTLA, LMOD3, PRDM1, DERA, TGDS, VWA8, MACIR, MCUB, RAB27B, RASA4, TNIP3, LIMS2, NLRX1, YIPF7, FGF3, ERAP1, OR9A2, RAD9A, ETNPPL, MYCBP2, PSMB4, CNTNAP4,
ANKRD9, ATF3, ZFP30, ITGB7, HSD17B13, ANKS4B, FAM20B, TBC1D8B, FRAT1, NTPCR, SLC6A16, SMARCA1, FLII, PCSK1N, GALNT16, EEF1B2, TXNDC11, SLC13A1, MOV10, SLC30A1, ARHGAP36, CCDC138, ZMYM6, SSUH2, TOM1,
TOP3A, AMY2B, OR7C2, FXYD6, TSEN2, ALOX12, EIF4E3, RPS3, CYP24A1, CASP6, MANSC1, ZCCHC12, OAF, AQP8, KRT17, PTPRG, RNPC3, DNMT1, OS9, RPL23, OR13A1, MFSD1, MARCHF7, ZFHX3, IL36A,
SOX12, EPS8L1, RXFP3, SMTN, PIERCE1, DNHD1, SH3YL1, TLL2, UNK, DNAJB4, SOX13, CHORDC1, AFF4, GTF3C2, RDH12, RPS11, HPGDS, NPB, CAPZA3, ARG1, NIPSNAP3A, CD99L2, ORMDL1, C20orf141, MEMO1,
OR4K5, ZFR2, KCNK10, CFB, MMP7, SLC35H1, FHIP2A, CEP250, BAG4, STARD3NL, NEU3, GOLPH3L, ARMCX3, TBX2, SPCS2, MESD, ISX, DLK1, COL15A1, CREM, PNOC, DGKK, TMEM95, VMA22, CPXM1,
SLC39A11, CD300LD, CUL4A, ALAS2, PCDHA2, NOS2, TERF1, ITIH1, CYP21A2, GTF2H2, TFR2, ALDH3B1, MEN1, HCRTR1, PNMA8B, BEGAIN, MON1B, PPT1, MYOD1, STYXL2, CRABP2, BATF3, SLC5A11, TMPRSS6, KRT24,
MASTL, ADAM28, CMIP, STOX1, DRAM1, C19orf38, CSRP2, TEX47, AURKAIP1, MPO, WT1, VSIG2, FAF2, ABCD1, AGL, IMPG2, DDB2, GARNL3, THAP4, TMEM101, RCN3, AP4M1, GDF5, RIN3, RPS23,
HMGB4, PODXL2, GABRB1, ITGA10, MED10, HOXA3, MAP2K2, HDAC6, ASCL1, SLC16A8, MPZL2, C1orf56, MRPS23, AGPAT5, MCUR1, CEACAM1, LZTFL1, DDX39B, RARRES2, BTK, MEIG1, TLR8, IFNLR1, PCDHGC4, OIP5,
TMEM37, PHC3, PLPP2, UBXN2A, PSMB8, ENTPD8, GPR101, IRF8, PPP1R26, CMA1, ANAPC5, ARRDC2, CCNA1, TSPEAR, MGAT1, CCDC77, CCDC125, HNRNPH3, ACIN1, PPARA, CHD2, ALPG, SKIDA1, DNAJC11, ZHX2,
PAPSS1, EBP, FBXO10, MARCKSL1, EBI3, PIWIL2, USB1, SELL, PEX7, GAL, CSN2, NEK5, CD86, MAGEL2, UTP15, RBL1, LCP2, TXNDC5, UTF1, EPYC, CDKN2C, ATG16L2, RPL21, ARMCX5, XIRP1,
TPO, PRSS50, ERCC3, TCF3, LHX1, DNAI4, CLN3, GET1, RGSL1, ANO9, CCDC90B, SYNGR3, C16orf95, POU2F2, ANKRD11, NGB, BSX, PAPPA, FHAD1, NCOA5, SART1, C1orf54, RAD9B, RAD54B, RHBDD2,
GNPDA1, NAA35, SCP2D1, MYD88, GALR1, ACAP3, LSM14A, HOOK3, CENPM, CUTC, LRRC45, ZFP42, MAGEA11, DUOXA1, MAGEH1, CASR, ZMYM5, FGB, KMT2C, KLRG1, GRIK1, ITGA2B, SLC9A6, CSPG5, HAO2,
REG3G, PSD, BRWD1, ZFHX4, EFCAB5, PTPRO, DHCR7, NOS3, ARR3, PIGH, PIGV, MCCC2, DLX1, CMC2, RPN1, CLCC1, MTX2, SLC30A8, SARDH, HMMR, CCL22, NNAT, TMC4, MARVELD1, CCL24,
P2RY14, POLR2D, RPS6KA5, MIS12, COQ10B, HORMAD1, SPATA21, ITGB6, MTTP, KRT8, HOXB8, C1S, ERP29, SHROOM1, PANX3, HTR2A, LIN28B, IZUMO1R, METAP1D, SPMAP1, GPR146, MAIP1, KANSL1, GPLD1, TMEM128,
GPX8, ZNF208, LTO1, KAT2A, BMF, CHAF1A, FUBP3, TCIRG1, IFT74, VWC2, MAP4K4, CLOCK, TGFBRAP1, KLHL15, TMEM119, TMEM164, ZNF43, HACD1, CLCN1, IGSF1, TMEM175, GJA5, TRMT2A, DENND6A, PAPOLA,
PAFAH1B2, MATK, ST7, RRAGC, FOXL1, E2F2, RPL19, H2BW2, STEAP3, ALPK2, RAD51, OR6F1, CD4, CROCC, MEST, GCLC, UNC45A, HSCB, IL4, MEOX2, EBPL, BMP10, SDC4, ZNF346, CSTF2,
TMEM168, SSH3, IL6R, NOP56, CD200, GPX6, YME1L1, PRMT2, PSAPL1, KLF15, CXCL10, RIPK3, RPL13A, CD300C, RNF139, CFAP68, ICAM1, ITIH3, DPH6, SYNPO2L, DDX39A, TMEM185B, DNAAF9, TDRD6, ADAM12,
RPS15, GNAS, APOA1, LIPH, USP36, IL4R, PNLIP, SSPOP, SLC15A2, PITPNM1, ATAT1, RGS16, GRB7, F9, SEPTIN12, CRB1, IFIT1B, TMEM217, ZSWIM1, NXPE2, AASS, ARID5A, TTLL12, DEGS2, ANKRD10,
ELOF1, NSD2, GPR75, KAT14, EHMT1, LRRC63, MYO1F, CDH2, ART1, PROZ, JAG2, FMO1, HAL, CD53, DSG3, PARP8, PRDM4, SPRY3, C14orf119, HSF4, NFE2, ADAM29, RSPH6A, VGLL2, CD180,
CLEC11A, LAT2, ICA1L, SASS6, RTL5, HSPB7, COQ8B, RPS25, SRSF1, AURKA, GAREM1, TDRD1, RTN4IP1, HAP1, RCAN1, IFNAR1, EGFL7, MBOAT7, TSHZ2, RPS12, RCN1, KIAA0040, SVBP, DMBT1

Low expression (595):
UEVLD, ZC3H4, UBAC1, CPS1, UBE2G1, STAG1, PYGO2, RAPGEF5, PACRG, PDE7A, TOMM22, GPR152, TSNAXIP1, TRIM33, CPLX3, C8A, OARD1, RLIM, ZNF559-ZNF177, GPR12, PAQR9, AGPS, LATS2, ZNF174, ASAP1,
SCNN1B, RHOU, MBD1, EPN3, NCAPD3, DTD2, C2orf69, ENY2, SHISA4, ENO1, DEXI, WFDC8, TMEM267, APOBEC4, TMEM81, DNA2, TIMM8A, CEP76, RSPO4, EIF2S3, SLC34A3, EHBP1, LIG4, RAB3IP, KAZALD1,
KCNJ11, DCAF5, SORT1, HCFC1R1, MRPL44, TOB2, WWP1, ZBTB10, P3H2, DPH1, YPEL4, NDUFB3, ST3GAL6, ZDHHC24, BTBD1, FCER1A, CCDC33, AGAP3, HOXD1, INTS6L, NAALADL2, ZMAT3, MTHFD2L, EIF2AK3, MRPL57,
MTPAP, CBL, MAP1LC3A, NOM1, TSPAN5, USP5, MCHR1, NDP, CFAP57, TBL1XR1, CENATAC, SPIRE1, KANSL1L, PGAP6, SNF8, HKDC1, NCAPD2, BZW2, WASF3, PPP1R14B, SLC29A2, UFD1, COL5A1, STBD1, PLCZ1,
JAG1, DMGDH, TRAK1, NYAP2, KLHL41, RXFP4, RTF2, THAP12, EID2, PCDHB3, GTF2E1, RWDD1, HDAC1, C1orf216, PGBD5, ODAD1, CYP4A11, RBKS, CNNM4, TRADD, ZBTB26, UBE2Q1, ACVR1, AQP11, MAN2A1,
TSEN54, GLCCI1, ZNF180, HNRNPA2B1, MED23, PEAK1, ZBTB35, DNAI2, PFAS, PPP1R3D, SMAD1, PLPP6, ADCY1, CEP85, GK5, FYRD1, FAM131B, STYK1, MRPL3, POLG, POLDIP2, FES, NKIRAS1, HECW1, SOAT1,
CYB561, PGCKA1, HOXC5, CISD3, KLHDC7A, C1orf159, MLXIP, MREG, SYNDIG1L, SUN2, BRAF, BAP1, DCAF6, C1QTNF5, PTPN20, EIF2B3, DHX29, WDR75, PIN4, TBC1D2, CCDC43, PRKD2, TRIAP1, F2RL3, NT5C1A,
INHBA, C2CD3, KDM7A, NUAK2, PDGFA, NPHP4, USPL1, ADAMTS17, FBRSL1, S100A1, SNX5, ARL8B, SPATA46, PAN2, RASL12, TTC23, PCCB, UGT1A6, ACTG2, ARHGAP10, BTBD10, SMC2, TRIOBP, INSYN1, C11orf87,
ABT1, ACAD11, RSPH14, MICU1, SAE1, ARHGEF2, SVIL, ERBIN, PABPC1, HNRNPUL2, ARHGEF37, SLC25A26, OSBPL8, ELP4, CDK14, KCNJ3, OR7A17, MED12, MLLT6, COMMD9, FAM151B, KCNMA1, COX14, RAPGEF2, DPP7,
CDK5RAP2, FIZ1, ADRA1D, GOLIM4, UROS, DNAAF2, ECM1, ZNF382, PMM1, NOTCH1, IDE, OR51I1, SERF2, HEXA, KPNA2, FSTL4, KLHL30, TFEC, SV2B, ANKLE2, SUN1, ONECUT2, TTC39B, BTBD8, CEP72,
MED24, STRIP2, NTNG2, BAG5, PREB, HSD17B1, DGLUCY, RDM1, KIF1C, CYP27B1, RMND5A, RPS6KA3, RAMP3, FUT2, IGF1R, TTC21A, SLC4A7, ODR4, TMEM184C, WLS, GNB5, ZNF274, COQ3, ITPKC, ACBD5,
RCBTB1, CYTL1, GBGT1, CBX6, EIF3J, GOPC, LAMTOR3, PRSS36, ZNF235, CPD, ABCA6, NCOA1, SLC37A4, NCK1, CORO1B, MRPL16, ABCC1, ZFP62, ORC2, NEK7, OTOP3, IRAG2, EAF1, COLGALT2, STK39,
REL, QTMAN, GRAMD1B, CRAMP1, BRMS1, LYSMD2, ERF, PPP2R2A, PRKAG1, SMG8, TNMD, USP35, ICA1, LMNB1, SEC14L4, BOP1, RAB34, IPMK, DAPK3, MYRIP, ACTL6A, FNDC5, TIGD5, FBXW7, SGF29,
PSMC3, KCND1, HMBOX1, RAMAC, NUDT12, PC, WARS1, NOL10, FAM124A, ATP6V1G2, ATG9A, ZNF35, CCDC66, MTCH2, RRAS, HACE1, LARP6, AKT3, SOWAHD, GDPD5, ZNF212, MRPL53, TRNP1, NDC80, MME,
LDHC, ZBTB17, RLF, PORCN, FAM91A1, APEX1, CFAP95, TLK2, ASPRV1, OTOP1, ABCA5, PKD2, HS6ST1, TOGARAM1, COX7A1, SKIC8, ABCF1, TBP, RNF182, PYROXD1, CTHRC1, GPR151, PRRT3, EML4, COASY,
KIF20A, TM4SF1, CACNG7, CSGALNACT2, PCDHGA2, IFT88, SFXN4, BDP1, VPS13A, CCT8L2, ARL14EPL, HERPUD2, PDE3A, UBXN7, BICD1, TMEM43, MFAP4, CCDC93, SLC9D1, CCDC154, OXR1, NREP, FGFBP3, COG6, PODN,
SKP2, ASXL1, CLTC, LRRC59, KIFBP, SPATA33, KRT222, NAIF1, RAD18, KMT5A, GNA14, GLT1D1, POLR3A, ATP5MG, MS4A2, TRAPPC3, UBALD2, MIX23, CUL9, RPGRIP1, REPS2, PPIL4, ZNF706, ANKRD12, RGP1,
GARRE1, CRY1, DUSP13B, LTB, ILRUN, SLC10A6, ULK4, SEC14L1, RP1, RNF126, SSNA1, PSMC1, GLIS3, C9orf50, NVL, HHIPL2, BLNK, DDX51, CCSER2, GZMK, LRIG2, KCNA2, PAX5, DCLK1, RHOBTB1,
CBLB, PIF1, ITSN2, BAZ2A, RNF166, MECR, PCDHA13, RGS7BP, CDYL, RCOR1, RNF181, PPM1K, EHD4, CERK, FLNC, SNX12, ATXN3, SYT7, INPP4A, FOXO4, CD28, DESI2, GRIN2A, ZNF585A, PRPH,
INPP5E, NUP85, RNMT, MRFAP1, PRKCZ, NFIA, HOXB9, KDM4C, R3HCC1L, PSMB7, DDHD2, TCF19, PACSIN3, ADAP1, ZNF266, DDX10, DUSP5, NUP54, FAM107B, PCF11, SGO1, TCEAL5, CTR9, GCAT, TMEM151A,
CDK16, DCP2, ABCF2, MAX, PKLR, IWS1, FSAF1, ARAP3, EIF4E, NIPA1, JAKMIP2, TNKS2, PLEKHO2, LMNTD2, ZNF558, MIPOL1, TMEM263, MRPS25, CYB5R1, GPR158, CYSRT1, NABP1, C1QTNF12, NEFL, SRGAP2,
FAT1, RHOH, EPHA8, MTHFS, NUDT13, PGBDF, SLC3A2, MRPL4, CNKSR1, CAPZB, CCBE1, CHCHD7, THEM6, RALGAPA1, PARG, AOPEP, FKBP2, PDRG1, KIF6, LOC101928220, EHD1, OXGR1, PSMD6, TLE6, MAPK14,
NDUFA3, UBE4B, POLR1B, FERD3L, MED26, ARHGEF28, FAF1, TMEM243, TRIM50, AFF1, TMEM69, NDUFB6, LGALSL, CD2, MPHOSPH9, SERPINA9, RIMS4, CPM, LATS1, NFIC, MIB1, C18orf32, ATG3, SH3BGRL3, ZNHIT1,
TMEM106A, SORBS1, KIF2B, ARL4D, DIRAS2, MOB4, ZNF469, MSANTD1, GNA12, RBM46, CLGN, AK3, G0S2, PLEKHO1, ADAM23, GORAB, PCID2, SERTAD1, KCNA6, TSTD1
